Organism: Mus musculus
Source: miEAA, miRWalk GO mature

microRNAs (16):
mmu-let-7b-5p mmu-miR-134-5p mmu-miR-149-5p mmu-miR-15a-5p mmu-miR-181a-5p mmu-miR-190a-5p mmu-miR-19b-3p mmu-miR-24-3p mmu-miR-26a-5p mmu-miR-297a-5p mmu-miR-301b-3p mmu-miR-30e-5p mmu-miR-324-3p mmu-miR-425-5p mmu-miR-503-5p mmu-miR-7b-5p

microRNA set: GO0007188 adenylate cyclase modulating g protein coupled receptor signaling pathway
